Relations of Homo sapiens ARID4A in MSigDB transcription factor motif sets, through Pathway Commons

ARID4A has its expression controlled by CREB1; DBP; E2F1; E2F4; ELK1; FOXC1; FOXD3; FOXF2; FOXO1; FOXO3; FOXO4; ITGAL; MAZ; NRF1; PAX4; PCBP1; PPARA; RB1; SP1; TFDP1; TFDP2; VDR; YY1; ZBTB14; ZEB1.